microRNA set: angiotensin receptor binding (GO:0031701)
Species: Mus musculus
Database: miEAA, GO Annotations indirect mature

microRNAs (5):
mmu-miR-19b-3p, mmu-miR-24-3p, mmu-miR-297a-5p, mmu-miR-301b-3p, mmu-miR-7b-5p
